# fatty-acyl-CoA synthase activity (GO:0004321)

Organism: Homo sapiens
Source: miEAA, GO Annotations indirect mature

microRNAs (63):
hsa-let-7a-2-3p hsa-let-7g-3p hsa-miR-18a-3p hsa-miR-216b-5p hsa-miR-218-2-3p hsa-miR-3120-5p hsa-miR-3177-5p hsa-miR-3184-3p hsa-miR-3191-5p hsa-miR-335-5p hsa-miR-3615 hsa-miR-369-3p hsa-miR-374a-5p hsa-miR-374b-5p hsa-miR-4320 hsa-miR-4742-3p hsa-miR-4797-5p hsa-miR-526b-5p hsa-miR-548a-5p hsa-miR-548ab hsa-miR-548ad-5p hsa-miR-548ae-5p hsa-miR-548ak hsa-miR-548am-5p hsa-miR-548ap-5p
hsa-miR-548aq-5p hsa-miR-548ar-5p hsa-miR-548as-5p hsa-miR-548au-5p hsa-miR-548av-5p hsa-miR-548ay-5p hsa-miR-548b-5p hsa-miR-548bb-5p hsa-miR-548c-5p hsa-miR-548d-5p hsa-miR-548h-5p hsa-miR-548i hsa-miR-548j-5p hsa-miR-548k hsa-miR-548l hsa-miR-548o-5p hsa-miR-548w hsa-miR-548y hsa-miR-5571-5p hsa-miR-559 hsa-miR-5692b hsa-miR-5692c hsa-miR-574-5p hsa-miR-593-3p hsa-miR-6758-3p
hsa-miR-6807-5p hsa-miR-6812-3p hsa-miR-6817-3p hsa-miR-6818-3p hsa-miR-6844 hsa-miR-6847-5p hsa-miR-6867-5p hsa-miR-6873-3p hsa-miR-6888-3p hsa-miR-6895-3p hsa-miR-7110-3p hsa-miR-8054 hsa-miR-8055
